Organism: Rattus norvegicus
Source: Gene Ontology annotations
Aspect: biological process
Evidence codes: IBA biological aspect of ancestor; IDA direct assay; IEA electronic annotation; IMP mutant phenotype; ISO sequence orthology; ISS sequence or structural similarity

Genes annotated directly (12):
- C1qbp (complement C1q binding protein): involved in, ISS; IEA; ISO
- Ddit3 (DNA-damage inducible transcript 3): acts upstream of, ISO
- Foxp3 (forkhead box P3): acts upstream of or within, ISO | involved in, ISO
- Gas6 (growth arrest specific 6): involved in, ISS; IEA; ISO
- Gimap5 (GTPase, IMAP family member 5): involved in, IMP PMID:9243099
- Ifnb1 (interferon beta 1): involved in, IDA PMID:10494101
- Irgm (immunity-related GTPase M): involved in, ISS; ISO
- Lgals5 (galectin 5): involved in, IBA; ISO
- Lgals9 (galectin 9): involved in, IBA
- Mir24-1 (microRNA 24-1): acts upstream of, ISO
- Mir24-2 (microRNA 24-2): acts upstream of, ISO
- Zc3h12a (zinc finger CCCH type containing 12A): involved in, ISS; IEA; ISO

Genes annotated directly: involved in, ISO (16):
- Axl (Axl receptor tyrosine kinase)
- Cd274 (CD274 molecule)
- Havcr2 (hepatitis A virus cellular receptor 2)
- Hmgb1 (high mobility group box 1)
- Il1rl1 (interleukin 1 receptor-like 1)
- Il33 (interleukin 33)
- Laptm5 (lysosomal protein transmembrane 5)
- Lilrb4 (leukocyte immunoglobulin like receptor B4)
- Mir708 (microRNA 708)
- Nr1h4 (nuclear receptor subfamily 1, group H, member 4)
- Pdcd1lg2 (programmed cell death 1 ligand 2)
- RT1-Db1 (RT1 class II, locus Db1)
- Tlr4 (toll-like receptor 4)
- Vsir (V-set immunoregulatory receptor)
- Xcl1 (X-C motif chemokine ligand 1)
- Zfp683 (zinc finger protein 683)

Genes annotated directly: acts upstream of or within, ISO (13):
Nod2 Cd96 Il10 Gata3 Pglyrp1 Pglyrp2 Scgb1a1 Il20rb Nlrp6 LOC134485743 Pglyrp4 Pglyrp3 Cd276

Genes annotated directly: involved in, IEA; ISO (5):
Prnp, Il36rn, Rara, Slamf1, Tnfsf4

GO term: negative regulation of type II interferon production
Any process that stops, prevents, or reduces the frequency, rate, or extent of interferon-gamma production. Interferon-gamma is also known as type II interferon.
Identifier: GO:0032689
Synonyms: down regulation of interferon-gamma production; down-regulation of interferon-gamma production; downregulation of interferon-gamma production; negative regulation of interferon-gamma production
Parent terms: is a negative regulation of cytokine production; is a regulation of type II interferon production
Regulates: negatively regulates type II interferon production
